# Fetal Development-L1-Visceral Neurons

Organism: Homo sapiens
Source: Enrichr library Azimuth 2023
Set type: marker genes of a cell type
Resource: https://azimuth.hubmapconsortium.org/

Genes (9):
CHRNA3, GAL, PHOX2B, PIRT, RGS4, RP11-466P24.7, SLC18A3, SLC5A7, SST
